Gene set: negative regulation of protein kinase activity (GO:0006469)
Species: Danio rerio
Database: FishEnrichr library GO Biological Process GeneRIF
Set type: genes linked to the term through PubMed papers that mention both

Genes (21):
ccr7, ctnnb1, dkk3a, foxh1, gsk3ba, igf1ra, igf1rb, kdrl, lingo1b, mapk14a, nf1a, nf1b, prkar1aa, prrc1, ptena, ptk7b, smad4a, stat6, tbk1, wwtr1, yap1
